microRNA set: Atxn7
Species: Mus musculus
Database: miEAA, miRTarBase mature

microRNAs (8):
mmu-miR-329-3p, mmu-miR-340-5p, mmu-miR-342-3p, mmu-miR-3473c, mmu-miR-362-3p, mmu-miR-377-3p, mmu-miR-466f-3p, mmu-miR-466i-3p
